# Resident memory T cell, Undefined

Organism: Homo sapiens
Source: CellMarker 2.0
Tissue: Undefined
Condition: normal

Marker genes (2):
- ITGAE (integrin subunit alpha E): reported as CD103; review (PMID 31997345)
- CD8A (CD8 subunit alpha): reported as CD8; review (PMID 31997345)

Papers: Beyond the concept of cold and hot tumors for the development of novel predictive biomarkers and the rational design of immunotherapy combination. International journal of cancer 2020 (PMID 31997345)
